# Glucose-6-phosphate Dehydrogenase Deficiency

Organism: Rattus norvegicus
Source: PathWhiz, Enrichment Map gene sets
Note: members projected from human orthologs

Genes (13):
- Aldoa (aldolase, fructose-bisphosphate A)
- G6pd (glucose-6-phosphate dehydrogenase)
- Gpi (glucose-6-phosphate isomerase)
- Taldo1 (transaldolase 1)
- Pgls (6-phosphogluconolactonase)
- Prps1l1 (phosphoribosyl pyrophosphate synthetase 1-like 1)
- Pgm1 (phosphoglucomutase 1)
- Rpe (ribulose-5-phosphate-3-epimerase)
- Fbp1 (fructose-bisphosphatase 1)
- Rpia (ribose 5-phosphate isomerase A)
- Tkt (transketolase)
- Rbks (ribokinase)
- Pfkl (phosphofructokinase, liver type)

Identifier: PW000494
